Organism: Rattus norvegicus
Source: Alliance of Genome Resources disease annotations
Evidence codes: IEA electronic annotation

Associated genes (1):
- Ap4e1 (adaptor related protein complex 4 subunit epsilon 1): implicated via orthology, IEA based on AP4E1 (Hsa)

Disease: stuttering
An articulation disorder characterized by involuntary sound repetition and disruption or blocking of speech.
Identifier: DOID:0060243
Synonyms: acquired stuttering; adult stuttering; childhood stuttering; developmental stuttering; familial persistent stuttering; stammering
Parent terms: is a articulation disorder
